Organism: Homo sapiens
Source: Harmonizome dataset Pathway Commons Protein-Protein Interactions
Set type: interacting protein
Association: protein-protein associations from low-throughput or high-throughput protein-protein interaction data
Measurement: association by data aggregation

Genes (7):
- GHSR (growth hormone secretagogue receptor)
- MRGPRX2 (MAS related GPR family member X2)
- SSTR1 (somatostatin receptor 1)
- SSTR2 (somatostatin receptor 2)
- SSTR3 (somatostatin receptor 3)
- SSTR4 (somatostatin receptor 4)
- SSTR5 (somatostatin receptor 5)

Gene list: CORT
cortistatin. This gene encodes a neuropeptide that is structurally similar to somatostatin. It binds to all known somatostatin receptors, and shares many pharmacological and functional properties with somatostatin, including the depression of neuronal activity. However, it also has many properties distinct from somatostatin, such as induction of slow-wave sleep, apparently by antagonism of the excitatory effects of acetylcholine on the cortex, reduction of locomotor activity, and activation of cation selective currents not responsive to somatostatin. The preproprotein undergoes further processing into multiple mature products. Read-through transcripts exist between this gene and the upstream APITD1 (apoptosis-inducing, TAF9-like domain 1) gene, as represented in GeneID:100526739. [provided by RefSeq, Nov 2010] (NCBI Entrez Gene Database, 1325)
Link: http://www.ncbi.nlm.nih.gov/gene/1325
